Organism: Homo sapiens
Source: Enrichr library Rare Diseases GeneRIF ARCHS4 Predictions
Set type: genes associated with a disease
Resource: https://www.ncbi.nlm.nih.gov/gene/about-generif

Genes (200):
A1CF, A2M, AADAC, ABCB4, ABCC6, ABCG5, ABCG8, ACE, ACE2, ACOX2, ACSM5, ACY1, ADH1A, ADH6, AFM, AGXT, AHSG, AKR7A3, ALB, ALDH4A1, AMBP, AMN, ANG, ANGPTL3, ANGPTL8,
ANPEP, APCS, APOA2, APOA5, APOB, APOC1, APOC2, APOC3, APOC4-APOC2, APOH, APOM, ARG1, ASGR1, ASGR2, BAAT, BHMT2, C1orf115, C2, C2orf72, C3, C4A, C4BPA, C5, C6, C8A,
C8B, CCL15-CCL14, CDHR2, CDHR5, CES2, CFB, CFHR2, CFI, CIDEB, CLRN3, CMBL, CPB2, CREB3L3, CRYAA, CRYL1, CYP27A1, CYP2C18, CYP2C8, CYP2C9, CYP2D6, CYP2E1, CYP2J2, CYP4A11, CYP4F12, CYP4F2,
CYP8B1, DPEP1, DPYS, ENTPD5, EPS8L3, F10, F11, F12, F2, F5, F7, FABP1, FETUB, FGA, FGB, FGG, FGL1, FMO3, FMO5, FTCD, G6PC1, GBA3, GJB1, GLYCTK, GPT,
GUCA2A, HAO1, HAO2, HGD, HGFAC, HNF4A, HP, HPD, HPN, HPR, HPX, HSD17B6, HYAL1, INHBC, ITIH1, ITIH2, ITIH3, ITIH4, KHK, KNG1, MAOB, MAT1A, MBL2, MEP1A, MLXIPL,
MOGAT2, MST1, MST1P2, MTARC2, MTTP, MYO1A, NAT2, NR0B2, NR1H4, NR1I2, ORM1, ORM2, OTC, PAH, PBLD, PCK1, PCK2, PIPOX, PLA2G12B, PLG, PON1, POR, PRAP1, PROC, PRODH2,
PTPRH, RAB17, RBP4, REEP6, RGN, RNF128, RP11-407N17.3, RP11-903H12.5, RP4-608O15.3, SAA4, SEC16B, SELENOP, SEMA4G, SERPINA1, SERPINA11, SERPINA4, SERPINA5, SERPINA7, SERPINC1, SERPIND1, SERPINF2, SLC13A2, SLC13A5, SLC17A4, SLC22A1,
SLC22A7, SLC23A1, SLC28A1, SLC2A2, SLC38A3, SLC39A5, SLC5A1, SLC5A9, SLC6A19, SLC7A9, SMLR1, TF, TM4SF5, TMEM176A, TMEM176B, TMEM37, TMEM82, TRIM15, UGT1A4, UGT2A3, UGT2B10, UGT2B7, VIL1, VTN, XPNPEP2

Gene set: Hereditary fructose intolerance
